Organism: Homo sapiens
Source: DisGeNET, all sources
Class: Disease or Syndrome

Score below 0.1, mostly text-mined (6):
BRCA1 DCN MMP1 MMP2 RBP1 LPCAT1

Disease: Nonproliferative fibrocystic disease
UMLS: C0016033
